Regulator (lncRNA or gene): HULC (hepatocellular carcinoma up-regulated long non-coding RNA)
Species: Homo sapiens
Database: LncTarD

Positively regulated targets (32):
- ACSL1 (acyl-CoA synthetase long chain family member 1): Hepatocellular carcinoma, transcriptional regulation, lipid metabolic process(-);RXRA signaling pathway(+); Hepatocellular carcinoma, ceRNA(miR-9), cholesterol homeostasis(-); PMID 25592151, 34781141
- AKT1 (AKT serine/threonine kinase 1): Chronic myeloid leukemia, PI4K/AKT signaling pathway(+);cell proliferation(-);apoptosis process(+); Non-small cell lung cancer, phosphorylation, cell proliferation(+);apoptosis process(-); PMID 28069548, 30134946, 30575912
- CDKN1A (cyclin dependent kinase inhibitor 1A): Nasopharynx carcinoma, cell cycle(+);apoptosis process(-); PMID 28445086
- CLOCK (clock circadian regulator): Liver cancer, cell proliferation(+); PMID 25622901
- CXCR4 (C-X-C motif chemokine receptor 4): Cholangiocarcinoma, ceRNA(miR-372;miR-373), cell migration(+);cell invasion(+); PMID 27809873
- Cyclin D1: Liver cancer, cancer progression(+); PMID 31900225
- ESM1 (endothelial cell specific molecule 1): Malignant glioma, angiogenesis(+);PI3K/AKT/mTOR signaling pathway(-); PMID 26894862
- FOXM1 (forkhead box M1): Pituitary adenoma, ceRNA(miR-130b), cell invasion(+);cell migration(+);PI3K/AKT/mTOR signaling pathway(+);JAK1/STAT3 signaling pathway(+);apoptosis process(-); Gastric cancer, transcriptional regulation, apoptosis process(-);chemoresistance(-); PMID 30994730, 31485766
- HMGA2 (high mobility group AT-hook 2): Liver cancer, ceRNA(miR-186), cell growth(+); PMID 28765279
- ITGB1 (integrin subunit beta 1): Epithelial ovarian cancer, tumorigenesis(+); PMID 29022892
- MET (MET proto-oncogene, receptor tyrosine kinase): Hepatocellular carcinoma, ceRNA(miR-2052), cell proliferation(+);cell migration(+);cell invasion(+); PMID 31645479
- MT-CO2 (mitochondrially encoded cytochrome c oxidase II): Hepatocellular carcinoma, protein stability, cell growth(+); PMID 28634076
- MTOR (mechanistic target of rapamycin kinase): Prostate cancer, radioresistance(-);cell autophagy(-); PMID 29694502
- MYH9 (myosin heavy chain 9): Gastric cancer, ceRNA(miR-9-5p), cell proliferation(+);cell migration(+);cell invasion(+);apoptosis process(-); Gastric cancer, ceRNA(miR-9-5p), cell metastasis(+);cancer progression(+); PMID 31726371, 34781141
- N-cadherin: Pancreatic ductal adenocarcinoma, cell proliferation(+);cell migration(+);cell invasion(+);cell viability(+);epithelial to mesenchymal transition(+); PMID 31715081
- PI3K: Chronic myeloid leukemia, PI3K/AKT signaling pathway(+);cell proliferation(-);apoptosis process(+); PMID 28069548, 30134946
- PPARA (peroxisome proliferator activated receptor alpha): Hepatocellular carcinoma, lipid metabolic process(-);RXRA signaling pathway(+); Hepatocellular carcinoma, ceRNA(miR-9), cholesterol homeostasis(-); PMID 25592151, 34781141
- RAB11A (RAB11A, member RAS oncogene family): Liver cancer, ceRNA(miR-372-3p), cell growth(+);cell invasion(+);apoptosis process(-); PMID 31558873
- RAC1 (Rac family small GTPase 1): Sepsis, ceRNA(miR-128-3p), apoptosis process(+); PMID 33174038
- RRAS (RAS related): Glioblastoma, cell proliferation(+);cell invasion(+);cell migration(+); PMID 32606802
- RTKN (rhotekin): Colon cancer, ceRNA(miR-613), cell growth(+);cell metastasis(+); PMID 30551459
- SIRT1 (sirtuin 1): Hepatocellular carcinoma, chemosensitivity(-);cell autophagy(+); Liver cancer, ceRNA(miR-675), cell autophagy(+); PMID 28166203, 31900225
- SPHK1 (sphingosine kinase 1): Liver cancer, angiogenesis(+); Non-small cell lung cancer, cell proliferation(+);apoptosis process(-); Non-small cell lung cancer, cell proliferation(+);apoptosis process(-);PI3K/AKT signaling pathway(+); PMID 26540633, 30575912, 34670194
- SQSTM1 (sequestosome 1): Liver cancer, ceRNA(miR-15a), cell autophagy(+); PMID 29895332
- TERF2 (telomeric repeat binding factor 2): Liver cancer, transcriptional regulation, cell growth(+); PMID 27782152
- TLR4 (toll like receptor 4): Pediatric burns, ceRNA(miR-663b), ECM synthesis(-);cell invasion(-);cell proliferation(-); PMID 34017408
- TRPM7 (transient receptor potential cation channel subfamily M member 7): Sepsis, ceRNA(miR-204-5p), apoptosis process(+);inflammatory response(+); PMID 32484206
- TWIST1 (twist family bHLH transcription factor 1): Ewing's sarcoma, ceRNA(miR-186), cell growth(+);cell invasion(+); PMID 31639426
- USP22 (ubiquitin specific peptidase 22): Hepatocellular carcinoma, chemosensitivity(-);cell autophagy(+); PMID 28166203
- vimentin: Pancreatic ductal adenocarcinoma, cell proliferation(+);cell migration(+);cell invasion(+);cell viability(+);epithelial to mesenchymal transition(+); PMID 31715081
- YBX1 (Y-box binding protein 1): Hepatocellular carcinoma, phosphorylation, chemoresistance(+);tumorigenesis(+); PMID 28027578
- ZIC2 (Zic family zinc finger 2): Urinary bladder cancer, cell proliferation(+);apoptosis process(-);PI3K/AKT signaling pathway(+); PMID 28946549

Negatively regulated targets (17):
- MYC (MYC proto-oncogene, bHLH transcription factor): Chronic myeloid leukemia, chemoresistance(+);PI3K/AKT signaling pathway(+);cell proliferation(+);apoptosis process(-); PMID 28069548
- PTEN (phosphatase and tensin homolog): Liver cancer, ceRNA(miR-15a), PI3K/AKT/mTOR signaling pathway(+); PMID 29895332
- APOBEC3B (apolipoprotein B mRNA editing enzyme catalytic subunit 3B): Hepatocellular carcinoma, ceRNA(miR-539), cell growth(+); PMID 30981758
- NKD2 (NKD inhibitor of Wnt signaling pathway 2): Colon cancer, histone modification, cell proliferation(+);cell migration(+);cell invasion(+); PMID 27496341
- MIR186 (microRNA 186): Liver cancer, sponse, tumorigenesis(+);cancer progression(+); PMID 30317774
- miR-101-3p: Osteoarthritis, sponge, inflammatory response(-);p38/MAPK signaling pathway(-);NF-kB signaling pathway(-); PMID 30981080
- MIR622 (microRNA 622): Pancreatic cancer, sponge, cell migration(+);cell invasion(+); PMID 32656089
- MIR122 (microRNA 122): Osteosarcoma, sponge, apoptosis process(-);cell proliferation(+);cell migration(+);cell invasion(+); PMID 28688193
- E-cadherin: Pancreatic ductal adenocarcinoma, cell proliferation(+);cell migration(+);cell invasion(+);cell viability(+);epithelial to mesenchymal transition(+); PMID 31715081
- TP53 (tumor protein p53): Nasopharynx carcinoma, cell cycle(+);apoptosis process(-); PMID 28445086
- miR-9: Hepatocellular carcinoma, DNA methylation, lipid metabolic process(-);RXRA signaling pathway(+); Hepatocellular carcinoma, transcriptional regulation, cholesterol homeostasis(-); PMID 25592151, 34781141
- MIR133B (microRNA 133b): Pancreatic ductal adenocarcinoma, sponge, cell migration(+);cell invasion(+);epithelial to mesenchymal transition(+); PMID 31715081
- BCL2 (BCL2 apoptosis regulator): Chronic myeloid leukemia, PI3K/AKT signaling pathway(+);cell proliferation(+);apoptosis process(-); PMID 28069548
- MIR15A (microRNA 15a): Pancreatic cancer, cell proliferation(+);cell migration(+);cell invasion(+);PI3K/AKT signaling pathway(+); PMID 30593805
- ATG7 (autophagy related 7): Epithelial ovarian cancer, interact with protein, tumorigenesis(+); PMID 29022892
- MIR130B (microRNA 130b): Pituitary adenoma, interact with protein, cell invasion(+);cell migration(+);PI3K/AKT/mTOR signaling pathway(+);JAK1/STAT3 signaling pathway(+);apoptosis process(-); PMID 30994730
- miR-125a-3p: Ovarian cancer, cancer progression(+); PMID 30863948

Targets reported both ways (1):
- SNAI1 (snail family transcriptional repressor 1): Hepatocellular carcinoma, cell proliferation(+);cell invasion(+); Pancreatic ductal adenocarcinoma, cell proliferation(+);cell migration(+);cell invasion(+);cell viability(+);epithelial to mesenchymal transition(+); PMID 26550214, 31715081

Targets, other relation (2):
- BECN1 (beclin 1): Prostate cancer, phosphorylation, radioresistance(-);cell autophagy(-); PMID 29694502
- EZH2 (enhancer of zeste 2 polycomb repressive complex 2 subunit): Colon cancer, interact with protein, cancer progression(+); PMID 27496341
